# Resting microglial cell, Brain, Glioblastoma

Organism: Mus musculus
Source: CellMarker 2.0
Tissue: Brain
Condition: Glioblastoma

Marker genes (1):
- Cx3cr1 (C-X3-C motif chemokine receptor 1): experiment (PMID 32764562)

Papers: Immune phenotyping of diverse syngeneic murine brain tumors identifies immunologically distinct types. Nature communications 2020 (PMID 32764562)
